# cGMP biosynthetic process

Organism: Sus scrofa
Source: Gene Ontology annotations
Aspect: biological process
Evidence codes: IBA biological aspect of ancestor; IEA electronic annotation; ISS sequence or structural similarity

The chemical reactions and pathways resulting in the formation of cyclic GMP, guanosine 3',5'-phosphate.

Genes annotated directly (8):
- A0A8W4FHF6: involved in, IBA
- GUCY2C (guanylate cyclase 2C): involved in, IBA
- GUCY2D (guanylate cyclase 2D, retinal): involved in, IEA; IBA
- NPPA (natriuretic peptide A): involved in, IBA | acts upstream of, ISS
- NPPB (natriuretic peptide B): acts upstream of, ISS | involved in, IBA
- NPPC (natriuretic peptide C): acts upstream of, ISS | involved in, ISS; IBA
- NPR1 (natriuretic peptide receptor 1): involved in, IBA; IEA
- NPR2 (natriuretic peptide receptor 2): involved in, IBA; IEA

Genes annotated directly: involved in, IEA (4):
- GUCY1A1 (guanylate cyclase 1 soluble subunit alpha 1)
- GUCY1A2 (guanylate cyclase 1 soluble subunit alpha 2)
- GUCY1B1 (guanylate cyclase 1 soluble subunit beta 1)
- LOC100625149 (guanylate cyclase soluble subunit beta-2)

Identifier: GO:0006182
Synonyms: cGMP anabolism; cGMP biosynthesis; cGMP formation; cGMP synthesis
Parent terms: is a purine ribonucleotide biosynthetic process; is a cyclic nucleotide biosynthetic process; is a cGMP metabolic process
